# myofibrillar myopathy 2

Organism: Homo sapiens
Source: GenCC gene-disease validity submissions

Genes (1):
- CRYAB (crystallin alpha B): strong (autosomal dominant, Labcorp Genetics (formerly Invitae)) PMID:10339554 PMID:14681890; supportive (autosomal dominant, Orphanet) PMID:20171888; definitive (autosomal dominant, G2P) PMID:570292 PMID:9731540

Identifier: MONDO:0012130
